# guanine salvage

Organism: Xenopus tropicalis
Source: Gene Ontology annotations
Aspect: biological process
Evidence codes: IBA biological aspect of ancestor

Any process that generates guanine, 2-amino-6-hydroxypurine, from derivatives of it without de novo synthesis.

Genes annotated directly (1):
- hprt1 (hypoxanthine phosphoribosyltransferase 1): involved in, IBA

Identifier: GO:0006178
Parent terms: is a purine nucleobase salvage; is a guanine biosynthetic process
